Organism: Homo sapiens
Source: Harmonizome dataset GO Cellular Component Annotations 2015
Set type: cellular component

Genes (31):
BSPRY ARF1 CDC42BPA YWHAZ ABL1 PAFAH1B1 CDC42BPB SSX2IP KDF1 AAK1 CXCR4 DCTN1 VIM HDAC6 BCAS3 DOCK8 ARPC2 TUBG1 PRKCZ GBF1 PRKCI IQGAP1 ITGB5 CORO1B DST
SCRIB ITGB4 NDEL1 CDC42BPG JMY MYH9

Set: cell leading edge
The area of a motile cell closest to the direction of movement. (Gene Ontology, GO_0031252)
Link: http://amigo.geneontology.org/amigo/term/GO:0031252
